Organism: Mus musculus
Source: miEAA, GO Annotations indirect mature

microRNAs (6):
- mmu-miR-124-5p
- mmu-miR-1929-5p
- mmu-miR-1958
- mmu-miR-26a-5p
- mmu-miR-34a-3p
- mmu-miR-34a-5p

microRNA set: proximal tubule development (GO:0072014)
